Phenotype: abnormal ultimobranchial body morphology
Species: Mus musculus
Database: Mouse Genome Informatics, Mammalian Phenotype annotations of single-gene genotypes
Description: any structural anomaly of the outpocketing of the caudal-most branchial pouch of the embryo (interpreted as a fifth pouch in human or as the ventral component of the fourth pouch in mouse) that fuses with the thyroid diverticulum, ultimately giving rise to calcitonin-producing parafollicular cells (aka C-cells) which function in calcium homeostasis; in most mammals, these parafollicular cells fully disperse with the endodermally derived follicular cells of the thyroid by birth
Identifier: MP:0003955
Synonyms: abnormal corpus ultimopharyngeum morphology; abnormal postbranchial body morphology; abnormal telobranchial body morphology; abnormal telopharyngeal body morphology; abnormal ultimobranchial gland morphology; abnormal ultimopharyngeal body morphology
Parent terms: is a abnormal thyroid gland development; is a abnormal pharyngeal pouch morphology
Child terms with annotated genes: absent ultimobranchial body (3); persistent ultimobranchial bodies (1)

Genes whose perturbation gives this phenotype (2):
- Hoxa3 (homeobox A3): Hoxa3<tm1Mrc>/Hoxa3<tm1Mrc> PMID:20498049
- Ripply3 (ripply transcriptional repressor 3): Ripply3<tm1Sjt>/Ripply3<tm1Sjt> PMID:21177346

Further genes annotated to more specific terms (4):
- Eya1 (EYA transcriptional coactivator and phosphatase 1)
- Pax3 (paired box 3)
- Pax9 (paired box 9)
- Tbx1 (T-box 1)
